immunoglobulin production (GO:0002377)
Mus musculus, miEAA, GO Annotations indirect mature

microRNAs (25):
mmu-miR-129-5p, mmu-miR-148a-3p, mmu-miR-15a-5p, mmu-miR-16-5p, mmu-miR-19b-3p, mmu-miR-23a-3p, mmu-miR-23b-3p, mmu-miR-27a-3p, mmu-miR-3100-3p, mmu-miR-329-3p, mmu-miR-342-3p, mmu-miR-362-3p, mmu-miR-376b-3p, mmu-miR-377-3p, mmu-miR-466f-3p, mmu-miR-466f-5p, mmu-miR-466q, mmu-miR-467f, mmu-miR-541-5p, mmu-miR-542-3p, mmu-miR-669c-3p, mmu-miR-672-3p, mmu-miR-702-3p, mmu-miR-704, mmu-miR-758-3p
